Set: farnesyltransferase
Organism: Homo sapiens
Source: Harmonizome dataset GeneRIF Biological Term Annotations
Set type: biological term
Association: gene-biological term associations from literature-supported statements describing functions of genes
Measurement: association by literature curation

Genes (15):
- EGFR (epidermal growth factor receptor)
- FNTA (farnesyltransferase, CAAX box, subunit alpha)
- FNTB (farnesyltransferase, CAAX box, subunit beta)
- KRAS (KRas proto-oncogene, GTPase)
- LMNA (lamin A/C)
- LMNB1 (lamin B1)
- LMNB2 (lamin B2)
- MMP2 (matrix metallopeptidase 2)
- MMP9 (matrix metallopeptidase 9)
- MVK (mevalonate kinase)
- NRAS (NRAS proto-oncogene, GTPase)
- PGGT1B (protein geranylgeranyltransferase type I subunit beta)
- PTGIR (prostaglandin I2 receptor)
- RHEB (Ras homolog, mTORC1 binding)
- RHOB (ras homolog family member B)
